microRNA set: Virus Assembly and Release
Species: Homo sapiens
Database: miEAA, miRPathDB Reactome mature

microRNAs (3):
- hsa-miR-374c-5p
- hsa-miR-655-3p
- hsa-miR-875-3p
